Organism: Homo sapiens
Source: PanelApp Australia gene panels (green: diagnostic grade; amber: borderline; red: low evidence)

Genes on the panel (100):
- ABCA3 (ATP binding cassette subfamily A member 3): green, (biallelic; Surfactant metabolism dysfunction, pulmonary, 3, MIM# 610921) PMID:15044640
- ACD (ACD shelterin complex subunit and telomerase recruitment factor): green, (both monoallelic and biallelic; pulmonary fibrosis and/or bone marrow failure, telomere-related MONDO:0000148) PMID:31515401 PMID:27807141
- ACVRL1 (activin A receptor like type 1): green, (monoallelic; Telangiectasia, hereditary hemorrhagic, type 2 MIM#600376; Childhood Pulmonary Arterial Hypertension) PMID:22632830 PMID:27587546
- AFF4 (ALF transcription elongation factor 4): green, (monoallelic; CHOPS syndrome, MIM#	616368) PMID:31058441 PMID:25730767
- AIRE (autoimmune regulator): green, (biallelic; Autoimmune polyendocrinopathy syndrome , type I, with or without reversible metaphyseal dysplasia, MIM# 240300) PMID:34401309 PMID:31167928
- AP3B1 (adaptor related protein complex 3 subunit beta 1): green, (biallelic; Hermansky-Pudlak syndrome 2, MIM# 608233; MONDO:0011997) PMID:10024875 PMID:11809908
- ARHGAP42 (Rho GTPase activating protein 42): red, (biallelic; Interstitial lung disease; systemic hypertension) PMID:34232960
- ASAH1 (N-acylsphingosine amidohydrolase 1): red, (unknown; Spinal muscular atrophy with progressive myoclonic epilepsy, MIM# 159950; Farber lipogranulomatosis, MIM# 228000) PMID:32875576 PMID:32449975
- ASCL1 (achaete-scute family bHLH transcription factor 1): amber, (monoallelic; Central hypoventilation syndrome, congenital, MIM# 209880) PMID:14532329
- BMPR1B (bone morphogenetic protein receptor type 1B): red, (monoallelic; Pulmonary arterial hypertension, MONDO:0015924) PMID:22374147 PMID:28768485
- BMPR2 (bone morphogenetic protein receptor type 2): green, (monoallelic; Pulmonary hypertension, familial primary, 1, with or without HHT MIM#178600; Pulmonary hypertension, primary, fenfluramine or dexfenfluramine-associated MIM#178) PMID:27587546 PMID:24355637
- CARD11 (caspase recruitment domain family member 11): red, (monoallelic; Immunodeficiency 11B with atopic dermatitis, MIM#	617638; HIES (Job syndrome)) PMID:28628108 PMID:28826773
- CAV1 (caveolin 1): green, (monoallelic; Pulmonary hypertension, primary, 3, MIM#	615343; Lipodystrophy, familial partial, type 7, MIM#	606721) PMID:27717241 PMID:22474227
- CCBE1 (collagen and calcium binding EGF domains 1): green, (biallelic; Hennekam lymphangiectasia- lymphoedema syndrome MIM# 235510)
- CCR2 (C-C motif chemokine receptor 2): green, (biallelic; Polycystic lung disease MIM#219600) PMID:40432300 PMID:40325923
- CFTR (CF transmembrane conductance regulator): green, (biallelic; Cystic fibrosis, MIM# 219700)
- COPA (coat protein complex I subunit alpha): green, (monoallelic; Autoimmune interstitial lung, joint, and kidney disease, MIM# 616414)
- CSF2RA (colony stimulating factor 2 receptor subunit alpha): green, (biallelic; Surfactant metabolism dysfunction, pulmonary, 4, MIM# 300770) PMID:20622029 PMID:25425184
- CSF2RB (colony stimulating factor 2 receptor subunit beta): green, (biallelic; Surfactant metabolism dysfunction, pulmonary, 5, MIM#614370) PMID:21205713 PMID:27514590
- DKC1 (dyskerin pseudouridine synthase 1): green, (x-linked; Dyskeratosis congenita, X-linked 305000; Hoyeraal-Hreidarsson Syndrome) PMID:31269755 PMID:26951492
- DOCK8 (dedicator of cytokinesis 8): green, (biallelic; Hyper-IgE recurrent infection syndrome, autosomal recessive, MIM# 243700; Childhood bronchiectasis)
- EFEMP2 (EGF-like fibulin extracellular matrix protein 2): green, (biallelic; Cutis laxa, autosomal recessive, type IB MIM# 614437)
- ELN (elastin): green, (monoallelic; Cutis laxa, autosomal dominant, MIM# 123700)
- FAM111B (FAM111 trypsin like peptidase B): green, (monoallelic; hereditary sclerosing poikiloderma with tendon and pulmonary involvement MONDO:0014310) PMID:24268661 PMID:26471370
- FARSA (phenylalanyl-tRNA synthetase subunit alpha): green, (biallelic; Rajab interstitial lung disease with brain calcifications 2, MIM#	619013) PMID:31355908 PMID:33598926
- FARSB (phenylalanyl-tRNA synthetase subunit beta): green, (biallelic; Rajab syndrome, MIM#613658; interstitial lung disease) PMID:29573043 PMID:19161147
- FAT4 (FAT atypical cadherin 4): green, (biallelic; Hennekam Syndrome, MIM# 235510; childhood pulmonary lymphangiectasia) PMID:24913602 PMID:14564208
- FBLN5 (fibulin 5): green, (biallelic; Cutis laxa, autosomal recessive, type IA, MIM# 219100; childhood-onset emphysema)
- FBN1 (fibrillin 1): green, (monoallelic; Marfan syndrome, MIM# 154700; neonatal) PMID:31238364 PMID:27138491
- FGF10 (fibroblast growth factor 10): green, (monoallelic; Lacrimoauriculodentodigital (LAAD) syndrome - pulmonary hypoplasia) PMID:30639323 PMID:30429870
- FGFR2 (fibroblast growth factor receptor 2): amber, (both monoallelic and biallelic (but biallelic mutations cause a more severe disease form); Crouzon, Apert, Antley-Bixler, Pfeiffer - respiratory distress of the newborn associated with upper airway obstruction/ tracheal anomalies.) PMID:27323706
- FLNA (filamin A): green, (x-linked; Interstitial lung disease) PMID:30547349
- FOXC2 (forkhead box C2): amber, (monoallelic; Lymphedema-distichiasis syndrome with renal disease and diabetes mellitus	153400; infant pulmonary lymphangiectasia) PMID:21918810 PMID:25252123
- FOXF1 (forkhead box F1): green, (monoallelic; Alveolar capillary dysplasia with misalignment of pulmonary veins, MIM# 265380) PMID:23505205 PMID:27071622
- FOXP1 (forkhead box P1): red, (monoallelic; Hypotonia, developmental delay, atrial septal defect - neuroendocrine hyperplasia of infancy (NEHI)) PMID:28884888
- GATA2 (GATA binding protein 2): green, (monoallelic; Immunodeficiency 21, MIM# 614172; MONDO:0042982) PMID:21670465 PMID:21242295
- GBA1 (glucosylceramidase beta 1): green, (biallelic; Gaucher disease, type I, MIM# 230800)
- GDNF (glial cell derived neurotrophic factor): red, (monoallelic; Central hypoventilation syndrome, MIM# 209880)
- HMOX1 (heme oxygenase 1): amber, (biallelic; Heme oxygenase-1 deficiency, MIM# 614034) PMID:38178812 PMID:33066778
- HPS1 (HPS1 biogenesis of lysosomal organelles complex 3 subunit 1): green, (biallelic; Hermansky-Pudlak syndrome 1, MIM# 203300; MONDO:0008748) PMID:9497254
- HPS4 (HPS4 biogenesis of lysosomal organelles complex 3 subunit 2): green, (biallelic; Hermansky-Pudlak syndrome 4, MIM# 614073; MONDO:0013556) PMID:11836498 PMID:12664304
- HPS6 (HPS6 biogenesis of lysosomal organelles complex 2 subunit 3): red, (biallelic; Hermansky-Pudlak syndrome 6, MIM#	614075)
- HRAS (HRas proto-oncogene, GTPase): green, (monoallelic; Costello syndrome	218040; chILD, pulmonary arterial hypertension) PMID:18039947 PMID:18978662
- IARS1 (isoleucyl-tRNA synthetase 1): green, (biallelic; Growth retardation, impaired intellectual development, hypotonia, and hepatopathy, MIM#617093) PMID:40635052 PMID:39950113
- IDUA (alpha-L-iduronidase): green, (biallelic; Mucopolysaccharidosis type 1, MONDO:0001586) PMID:37218880 PMID:29654546
- IFIH1 (interferon induced with helicase C domain 1): amber, (monoallelic; Aicardi-Goutieres syndrome 7, MIM#615846) PMID:37126154 PMID:32508843
- ITGA3 (integrin subunit alpha 3): green, (biallelic; Interstitial lung disease, nephrotic syndrome, and epidermolysis bullosa, congenital, MIM# 614748) PMID:22512483 PMID:25810266
- KCNK3 (potassium two pore domain channel subfamily K member 3): green, (both monoallelic and biallelic (but biallelic mutations cause a more severe disease form); Pulmonary hypertension, primary, 4 MIM#615344) PMID:23883380 PMID:27649371
- LAMP3 (lysosome associated membrane protein 3): green, (biallelic; Interstitial lung disease, MONDO:0015925, LAMP3-related) PMID:40023045 PMID:34161347
- LRBA (LPS responsive beige-like anchor protein): green, (biallelic; Immunodeficiency, common variable, 8, with autoimmunity, MIM#	614700; Immunodysregulation polyendocrinopathy enteropathy X-linked (IPEX) -like) PMID:25468195 PMID:30479781
- LTBP4 (latent transforming growth factor beta binding protein 4): green, (biallelic; Cutis laxa, autosomal recessive, type IC, MIM#	613177; Urban-Rifkin-Davis Syndrome   cutis laxa) PMID:22829427 PMID:19836010
- MARS1 (methionyl-tRNA synthetase 1): green, (biallelic; Interstitial lung and liver disease, MIM#615486) PMID:24103465 PMID:25913036
- MMACHC (metabolism of cobalamin associated C): green, (biallelic; Methylmalonic aciduria and homocystinuria, cblC type, MIM#277400) PMID:33231183 PMID:32293809
- MUC5B (mucin 5B, oligomeric mucus/gel-forming): red, (monoallelic; {Pulmonary fibrosis, idiopathic, susceptibility to}, MIM# 178500) PMID:21506741 PMID:21506748
- NAF1 (nuclear assembly factor 1 ribonucleoprotein): green, (monoallelic; Pulmonary fibrosis and/or bone marrow failure syndrome, telomere-related, 7, MIM# 620365) PMID:27510903
- NDUFAF6 (NADH:ubiquinone oxidoreductase complex assembly factor 6): amber, (biallelic; Fanconi renotubular syndrome 5, MIM# 618913) PMID:27466185
- NF1 (neurofibromin 1): green, (monoallelic; Neurofibromatosis, type 1, MIM# 162200; Diffuse interstitial lung disease) PMID:33446201 PMID:32742882
- NHLRC2 (NHL repeat containing 2): green, (biallelic; Fibrosis, neurodegeneration, and cerebral angiomatosis (FINCA) syndrome MIM#618278) PMID:29423877 PMID:32435055
- NHP2 (NHP2 ribonucleoprotein): amber, (biallelic; Dyskeratosis congenita, autosomal recessive 2 MONDO:0013519) PMID:40352450 PMID:40073202
- NKX2-1 (NK2 homeobox 1): green, (monoallelic; Choreoathetosis, hypothyroidism, and neonatal respiratory distress MIM#610978) PMID:10931427 PMID:27066577
- NPC2 (NPC intracellular cholesterol transporter 2): green, (biallelic; Niemann-Pick disease, type C2 MIM#607625) PMID:36553254 PMID:26024245
- NSMCE3 (NSE3 component of SMC5/6 complex): green, (biallelic; Lung disease, immunodeficiency, and chromosome breakage syndrome, MIM#617241) PMID:27427983 PMID:40728043
- OAS1 (2'-5'-oligoadenylate synthetase 1): green, (monoallelic; Immunodeficiency 100 with pulmonary alveolar proteinosis and hypogammaglobulinaemia, MIM#618042) PMID:34145065 PMID:29455859
- PARN (poly(A)-specific ribonuclease): green, (both monoallelic and biallelic; Dyskeratosis congenita, autosomal recessive 6, MIM# 616353; Pulmonary fibrosis and/or bone marrow failure, telomere-related, 4, MIM# 616371) PMID:25893599 PMID:26342108
- PGM3 (phosphoglucomutase 3): amber, (biallelic; Immunodeficiency 23, MIM#	615816; HIES (Job syndrome)) PMID:24698316 PMID:24589341
- PHOX2B (paired like homeobox 2B): green, (monoallelic; Central hypoventilation syndrome, congenital, with or without Hirschsprung disease, MIM# 209880) PMID:20301600
- POLA2 (DNA polymerase alpha 2, accessory subunit): green, (biallelic; Telomere biology syndrome MONDO:0100137) PMID:39616267
- POT1 (protection of telomeres 1): amber, (monoallelic; Telomere syndrome, MONDO:0100137, POT1-related) PMID:35420632 PMID:30995915
- PTPN2 (protein tyrosine phosphatase non-receptor type 2): green, (monoallelic; Inborn error of immunity, MONDO:0003778) PMID:41545210 PMID:39028869
- RET (ret proto-oncogene): red, (monoallelic; Central hypoventilation syndrome, congenital, MIM#209880) PMID:18438890 PMID:16443855
- RPA1 (replication protein A1): green, (monoallelic; Pulmonary fibrosis and/or bone marrow failure, telomere-related, 6, MIM# 619767; Bone marrow failure) PMID:34767620
- RPA2 (replication protein A2): red, (both monoallelic and biallelic; Telomere syndrome, MONDO:0100137, RPA2-related) PMID:41703052 PMID:39231615
- RTEL1 (regulator of telomere elongation helicase 1): green, (monoallelic; Pulmonary fibrosis and/or bone marrow failure, telomere-related, 3, MIM# 616373) PMID:25848748 PMID:25607374
- S100A13 (S100 calcium binding protein A13): red, (biallelic; Pulmonary fibrosis, MONDO:0002771, S100A13-related) PMID:40497957 PMID:38099297
- S100A3 (S100 calcium binding protein A3): red, (biallelic; Pulmonary fibrosis, MONDO:0002771, S100A3-related) PMID:40497957 PMID:38099297
- SFTPA1 (surfactant protein A1): green, (both monoallelic and biallelic (but biallelic mutations cause a more severe disease form); Idiopathic pulmonary fibrosis; Interstitial lung disease 1, MIM#	619611) PMID:31601679 PMID:30854216
- SFTPA2 (surfactant protein A2): green, (monoallelic; Pulmonary fibrosis, idiopathic, MIM# 178500) PMID:19100526 PMID:32602668
- SFTPB (surfactant protein B): green, (biallelic; Surfactant metabolism dysfunction, pulmonary, 1, MIM# 265120) PMID:8163685 PMID:8021783
- SFTPC (surfactant protein C): green, (monoallelic; Surfactant metabolism dysfunction, pulmonary, 2, MIM# 610913) PMID:11207353 PMID:11991887
- SLC34A2 (solute carrier family 34 member 2): green, (biallelic; Pulmonary alveolar microlithiasis, MIM# 265100) PMID:16960801 PMID:34581165
- SLC7A7 (solute carrier family 7 member 7): green, (biallelic; Lysinuric protein intolerance, MIM# 222700) PMID:10080182 PMID:18716612
- SMAD9 (SMAD family member 9): green, (monoallelic; Pulmonary hypertension, primary, 2 MIM#615342) PMID:29844917 PMID:21920918
- SMPD1 (sphingomyelin phosphodiesterase 1): green, (biallelic; Niemann-Pick disease, type A, MIM# 257200; MONDO:0009756) PMID:32292456 PMID:32280632
- SOX18 (SRY-box transcription factor 18): green, (monoallelic; Hypotrichosis-lymphedema-telangiectasia-renal defect syndrome, MIM#	137940) PMID:30549413 PMID:33851505
- SRRM2 (serine/arginine repetitive matrix 2): green, (monoallelic; Intellectual developmental disorder, autosomal dominant 72, MIM#	620439) PMID:40967764
- STAT1 (signal transducer and activator of transcription 1): green, (monoallelic; Immunodeficiency 31A, mycobacteriosis, autosomal dominant, MIM#	614892; Childhood bronchiectasis) PMID:28427548 PMID:28367431
- STAT2 (signal transducer and activator of transcription 2): amber, (biallelic; Inborn error of immunity, MONDO:0003778, STAT2-related) PMID:42461263
- STAT3 (signal transducer and activator of transcription 3): green, (monoallelic; Hyper-IgE recurrent infection syndrome MIM# 147060; Autoimmune disease, multisystem, infantile-onset, 1 MIM# 615952) PMID:17881745 PMID:14566054
- STING1 (stimulator of interferon response cGAMP interactor 1): green, (biallelic; STING-associated vasculopathy, infantile-onset, MIM#	615934) PMID:27613991 PMID:32398023
- STRA6 (signaling receptor and transporter of retinol STRA6): green, (biallelic; Microphthalmia, syndromic 9, MIM# 601186) PMID:17273977 PMID:17503335
- TBX4 (T-box transcription factor 4): green, (both monoallelic and biallelic (but biallelic mutations cause a more severe disease form); Ischiocoxopodopatellar syndrome with or without pulmonary arterial hypertension MIM#147891; Amelia, posterior, with pelvic and pulmonary hypoplasia syndrome, MI) PMID:31761294 PMID:31965066
- TERC (telomerase RNA component): green, (monoallelic; Dyskeratosis congenita, autosomal dominant 1, MIM# 127550; Pulmonary fibrosis and/or bone marrow failure syndrome, telomere-related, 2, MIM# 614743) PMID:11574891
- TERT (telomerase reverse transcriptase): green, (both monoallelic and biallelic; Dyskeratosis congenita, MIM# 613989; Pulmonary fibrosis and/or bone marrow failure, telomere-related, 1, MIM# 614742) PMID:16247010 PMID:15814878
- TINF2 (TERF1 interacting nuclear factor 2): green, (monoallelic; Dyskeratosis congenita, autosomal dominant 3, MIM# 613990; Revesz syndrome, MIM# 268130) PMID:18252230 PMID:21477109
- TMEM63B (transmembrane protein 63B): green, (biallelic; Lung-brain developmental disorder, MIM# 621645) PMID:42259295
- WFDC2 (WAP four-disulfide core domain 2): green, (biallelic; Bronchiectasis and nasal polyposis, MIM# 620984) PMID:38626355
- XPOT (exportin for tRNA): green, (biallelic; Syndromic disease, MONDO:0002254)
- ZBTB7B (zinc finger and BTB domain containing 7B): amber, (monoallelic; Inborn error of immunity, MONDO:0003778, ZBTB7B-related)
- ZCCHC8 (zinc finger CCHC-type containing 8): green, (monoallelic; Pulmonary fibrosis and/or bone marrow failure, telomere-related MONDO:0000148) PMID:31488579 PMID:38375433
- ZNF341 (zinc finger protein 341): red, (biallelic; Hyper-IgE recurrent infection syndrome 3, autosomal recessive, MIM# 618282; Bronchiectasis) PMID:29907691 PMID:29907690

Panel: Pulmonary Fibrosis_Interstitial Lung Disease
This panel includes genes causing lung fibrosis across the age spectrum. The paediatric manifestations include the childhood interstitial lung diseases (chILD), which are characterised by remodelling of lung parenchyma leading to abnormal gas exchange and have been classified broadly into those that occur during infancy (<2 years of age) and those that are not specific to infancy (>2 years of age). These childhood presentations are generally distinct from the presentations of ILD in older adults, which primarily manifests as Idiopathic Pulmonary Fibrosis (IPF). This panel was originally developed by VCGS. It incorporates the panel used by chILDRANZ, the Australian Genomics Childhood Interstitial Lung Disease Flagship study, PMID: 36085161, with thanks to Dr Suzanna Lindsey-Temple. Depending on the specific clinical findings, please also consider the Pulmonary Arterial Hypertension, Immunological Disorders_Superpanel, and the Ciliary Dyskinesia panels. Updated following literature review 19/12/2025.
Parent terms: is a Respiratory disorders
